Organism: Homo sapiens
Source: Enrichr library Virus-Host PPI P-HIPSTer 2020
Set type: human proteins that interact, or are predicted to interact, with a virus or viral protein
Resource: http://phipster.org/

Genes (10):
- BRCA1 (BRCA1 DNA repair associated)
- YWHAQ (tyrosine 3-monooxygenase/tryptophan 5-monooxygenase activation protein theta)
- VPREB3 (V-set pre-B cell surrogate light chain 3)
- YWHAZ (tyrosine 3-monooxygenase/tryptophan 5-monooxygenase activation protein zeta)
- YWHAH (tyrosine 3-monooxygenase/tryptophan 5-monooxygenase activation protein eta)
- SFN (stratifin)
- CD8B (CD8 subunit beta)
- YWHAE (tyrosine 3-monooxygenase/tryptophan 5-monooxygenase activation protein epsilon)
- YWHAG (tyrosine 3-monooxygenase/tryptophan 5-monooxygenase activation protein gamma)
- YWHAB (tyrosine 3-monooxygenase/tryptophan 5-monooxygenase activation protein beta)

Gene list: Tai Forest ebolavirus small secreted glycoprotein (gene: GP)
